Anti-Glomerular Basement Membrane Disease
Homo sapiens, DisGeNET, all sources

UMLS: C0403529
Class: Disease or Syndrome

Score below 0.1, mostly text-mined (32):
HLA-DRB1 RBM45 COL4A3 HLA-DQB1 MPO DDR1 FCGR2A FCGR2B FCGR3A FCGR3B ABO BTK ATN1 EGFR GNAO1 CFH HLA-C HLA-DPB1 HLA-DQB2 IL1RN LAMA5 MMP12 PPARA RPS19 SYK
TGFB1 TNF PXDN CERT1 B3GAT1 IGAN1 WG
